NELFA (Homo sapiens): relations recorded in curated interaction databases

NELFA interacts with ACTC1 (BioGRID) [PMID 30890647]; AGO2 (BioGRID) [PMID 35271311]; APP (BioGRID) [PMID 21832049]; AR (IntAct/BioGRID) [PMID 33640491]; ASF1A (BioGRID) [PMID 34079125]; ATL2 (IntAct/BioGRID) [PMID 26496610]; ATP1A1 (BioGRID) [PMID 20305087]; BRD4 (BioGRID) [PMID 30554943, 32416067]; BRDT (BioGRID) [PMID 30554943]; C1QA (BioGRID) [PMID 33961781]; CAPZB (BioGRID) [PMID 35271311]; CDK3 (IntAct/BioGRID) [PMID 32296183]; CLPX (HPRD) [PMID 12612062]; COIL (BioGRID) [PMID 34079125]; DHX15 (DIP) [PMID 18562274]; ENG (IntAct/BioGRID) [PMID 31540324]; ERCC3 (DIP) [PMID 18562274]; ESR2 (BioGRID) [PMID 29509190]; FEZ1 (IntAct/BioGRID) [PMID 28514442, 33961781]; GTF2B (DIP) [PMID 18562274]; GTF2F2 (DIP) [PMID 18562274]; GTF2H1 (DIP) [PMID 18562274]; H2BC10 (BioGRID) [PMID 34079125]; H2BC4 (BioGRID) [PMID 34079125]; H2BC6 (BioGRID) [PMID 34079125].
NELFA interacts with H2BC7 (BioGRID) [PMID 34079125]; H2BC8 (BioGRID) [PMID 34079125]; HDAC2 (BioGRID) [PMID 30737378]; HECW2 (BioGRID) [PMID 24163370]; ICA1 (BioGRID) [PMID 33961781]; IGHMBP2 (IntAct/BioGRID) [PMID 28514442, 33961781]; INTS1 (DIP) [PMID 18562274]; INTS10 (DIP) [PMID 18562274]; INTS12 (IntAct/DIP/BioGRID) [PMID 18562274, 26496610]; INTS2 (DIP) [PMID 18562274]; INTS6 (DIP) [PMID 18562274]; KCTD10 (BioGRID) [PMID 31280863]; LARP7 (IntAct) [PMID 18281698]; MAPT (IntAct) [PMID 26269332]; MCM9 (IntAct/BioGRID) [PMID 28514442, 33961781]; MED17 (DIP) [PMID 18562274]; MED27 (DIP) [PMID 18562274]; MLH1 (IntAct/BioGRID) [PMID 32296183]; MYC (BioGRID) [PMID 30415952]; NCBP1 (IntAct/BioGRID) [PMID 26496610]; NCBP2 (IntAct/BioGRID) [PMID 26382858, 29395067]; NCK2 (IntAct/BioGRID) [PMID 32296183]; NELFB (IntAct/DIP/BioGRID) [PMID 12612062, 18562274, 20305087, 24981860, 26496610, 28514442 and 2 more]; NELFCD (IntAct/DIP/BioGRID/HPRD) [PMID 12612062, 18562274, 20211142, 20305087, 24981860, 25416956 and 5 more]; NELFE (IntAct/DIP/BioGRID/HPRD) [PMID 11112772, 12612062, 18562274, 20305087, 24981860, 26186194 and 4 more].
NELFA interacts with NTRK1 (BioGRID) [PMID 25921289]; NXF1 (BioGRID) [PMID 22658674]; OPRM1 (IntAct/BioGRID) [PMID 28298427]; PICK1 (BioGRID) [PMID 33961781]; PIN1 (IntAct/BioGRID) [PMID 32296183]; PML (BioGRID) [PMID 34795231]; POLR2A (IntAct/DIP/BioGRID/HPRD) [PMID 11112772, 12612062, 18562274, 26496610]; POLR2B (IntAct/DIP/BioGRID) [PMID 18562274, 26496610, 35271311]; POLR2C (IntAct/DIP/BioGRID) [PMID 18562274, 26496610]; POLR2E (DIP/BioGRID) [PMID 18562274, 35271311]; POLR2F (BioGRID) [PMID 35271311]; POLR2H (DIP/BioGRID) [PMID 18562274, 35271311]; POLR2I (BioGRID) [PMID 35271311]; POLR2J (DIP/BioGRID) [PMID 18562274, 35271311]; POLR2K (BioGRID) [PMID 35271311]; PPP2CA (BioGRID) [PMID 35271311]; PRC1 (BioGRID) [PMID 31586073]; PRKN (BioGRID) [PMID 35256949]; PRMT5 (DIP) [PMID 18562274]; PROSER2 (IntAct/BioGRID) [PMID 28514442, 33961781]; PRR22 (BioGRID) [PMID 25416956, 32296183]; PRSS3 (BioGRID) [PMID 24981860]; PYM1 (IntAct/BioGRID) [PMID 26496610]; RECQL5 (DIP) [PMID 18562274]; RNGTT (BioGRID) [PMID 29395067].
NELFA interacts with RUSF1 (BioGRID) [PMID 33961781]; SEM1 (BioGRID) [PMID 35271311]; SH3KBP1 (IntAct/BioGRID) [PMID 32296183]; SIAH1 (IntAct/BioGRID) [PMID 25416956]; SLX4 (BioGRID) [PMID 37071664]; SMARCD1 (IntAct/BioGRID) [PMID 32296183]; SPX (BioGRID) [PMID 33961781]; SRSF1 (BioGRID) [PMID 24981860]; SSRP1 (BioGRID) [PMID 35271311]; SUPT4H1 (HPRD) [PMID 12612062]; SUPT5H (IntAct/DIP/BioGRID/HPRD) [PMID 11112772, 12612062, 18562274, 26496610, 35271311]; SUPT6H (DIP) [PMID 18562274]; TCEA1 (DIP) [PMID 18562274]; TCEA2 (BioGRID) [PMID 17643375]; TERF2IP (BioGRID) [PMID 34079125]; TGM1 (BioGRID) [PMID 33961781]; TMOD4 (IntAct/BioGRID) [PMID 28514442, 33961781]; TP53 (IntAct/BioGRID) [PMID 34591612]; TRIM67 (BioGRID) [PMID 36215168]; UBR7 (BioGRID) [PMID 29511261]; WWP2 (BioGRID) [PMID 31048545]; XYLT1 (BioGRID) [PMID 33961781]; YWHAB (IntAct/BioGRID) [PMID 24255178]; YWHAZ (BioGRID) [PMID 35271311]; ZRANB1 (BioGRID) [PMID 35944360].
NELFA is in a complex with NELFB (IntAct/CORUM) [PMID 10199401, 12612062, 14681455, 27282391, 31123063, 37591184]; NELFCD (IntAct/CORUM) [PMID 10199401, 12612062, 14681455, 27282391, 31123063, 37591184]; NELFE (IntAct/CORUM) [PMID 10199401, 12612062, 14681455, 27282391, 31123063, 37591184].